Organism: Homo sapiens
Source: DSigDB
Evidence: text mining of abstracts

Genes named with it (1):
- GCDH (glutaryl-CoA dehydrogenase): PMID 20084589, 22231382, 21974953, 24587932, 22728054, 21431622

Compound: (5R)-5-hydroxy-L-lysine
